# positive regulation of gene expression

Organism: Schizosaccharomyces pombe
Source: Gene Ontology annotations
Aspect: biological process
Evidence codes: EXP inferred from experiment; IMP mutant phenotype

Any process that increases the frequency, rate or extent of gene expression. Gene expression is the process in which a gene's coding sequence is converted into a mature gene product (protein or RNA).

Genes annotated directly (2):
- csx1 (RNA-binding protein Csx1): involved in, EXP (happens during cellular response to oxidative stress) PMID:14633985
- ire1 (serine/threonine protein kinase Ppk4): involved in, IMP (has input epr1) PMID:32735772

Further genes annotated to more specific terms (132):
- hap2 (Ino80 complex subunit)
- taf12 (SAGA complex/transcription factor TFIID complex subunit A Taf12)
- ppr4 (translation regulator Ppr4)
- eri1 (double-strand siRNA ribonuclease Eri1)
- sol1 (SWI/SNF complex subunit Sol1)
- mtf2 (translation protein)
- abo2 (ATPase histone chaperone)
- crp79 (poly(A)-binding protein Crp79)
- tif512 (translation elongation and termination factor eIF5A)
- psk1 (serine/threonine protein kinase S6K family Psk1)
- spt3 (SAGA complex subunit Spt3)
- cph1 (Clr6 histone deacetylase-associated PHD protein-1 Cph1)
- cid13 (cytoplasmic poly(A) polymerase Cid13)
- snf59 (SWI/SNF complex subunit Snf59)
- sus1 (SAGA complex deubiquitinating submodule subunit, TREX complex subunit Sus1)
- saf5 (protein saf5)
- upf3 (protein upf3)
- taf5 (transcription initiation factor TFIID subunit 5)
- taf10 (SAGA complex/transcription factor TFIID complex subunit Taf10)
- hrp3 (CHD family chromatin remodeller Hrp3)
- slr1 (RNA-binding protein)
- cpc2 (40S ribosomal protein RACK1)
- iec3 (Ino80 complex subunit Iec3)
- dom34 (translation release factor eRF1 family protein)
- cph2 (Clr6 histone deacetylase-associated PHD protein-2 Cph2)
- ssr3 (SWI/SNF and RSC complex subunit Ssr3)
- rsc7 (RSC complex subunit Rsc7)
- msc1 (Swr1 complex histone demethylase subunit Msc1)
- taf9 (SAGA complex/transcription factor TFIID complex subunit Taf9)
- ash2 (Set1C complex and Lid2 complex subunit Ash2-trithorax family)
- laf2 (Clr6-associated factor 2 Laf2)
- cbp1 (ARS-binding protein Cbp1)
- act1 (actin)
- spt8 (SAGA complex subunit Spt8)
- swc2 (Swr1 complex histone chaperone module subunit Swc2)
- taf6 (TATA-binding protein-associated factor TAF6)
- tfg3 (TFIID, TFIIF, Ino80, SWI/SNF, and NuA4 complex YEATS family subunit Tfg3)
- arp8 (Ino80 complex subunit Arp8)
- spf1 (Set1C PHD finger subunit Spf1)
- rnc1 (RNA-binding protein Rnc1)
- spt20 (SAGA complex subunit Spt20)
- png3 (protein Png3)
- lkh1 (dual-specificity)
- pst1 (Clr6 I prime and Rpd3L histone deacetylase complex subunit Pst1)
- swd3 (Set1C complex WD repeat protein Swd3)
- ubp8 (SAGA complex ubiquitin Ubp8)
- yaf9 (NuA4 and Swr1 complex YEATS family subunit Yaf9)
- iec5 (Ino80 complex subunit Iec5)
- byr3 (translational activator, zf-CCHC type zinc finger protein)
- vps71 (Swr1 complex histone chaperone module subunit Vps71)
- nap1 (histone H2A-H2B chaperone Nap1)
- ssr4 (SWI/SNF and RSC complex subunit Ssr4)
- atp25 (ATP synthase complex assembly protein atp25)
- cbp7 (protein Cbp7)
- mpa1 (protein Mpa1)
- set1 (histone H3-K4 methyltransferase Set1)
- abo1 (ATPase histone chaperone Abo1)
- ies6 (Ino80 complex subunit Les6)
- spt7 (SAGA complex bromodomain subunit Spt7)
- tor2 (TORC1 serine/threonine protein kinase Tor2)
- sgf11 (SAGA complex deubiquitinating submodule subunit Sgf11)
- mug165 (protein mug165)
- mot2 (CCR4-Not complex subunit Mot2)
- sck1 (serine/threonine protein kinase S6K family Sck1)
- sds3 (Clr6 and Rpd3L histone deacetylase complex subunit Sds3)
- swr1 (Swr1 complex histone chaperone module subunit, SNF2 family ATP-dependent chromatin remodeller Swr1)
- sgf29 (SAGA complex subunit Sgf29)
- tac1 (cytochrome C oxidase subunit I translational activator)
- cbp8 (protein Cbp8)
- mrh5 (RNA helicase)
- shg1 (Set1C complex subunit Shg1)
- asf1 (histone H3-H4 chaperone Asf1)
- pst3 (SIN3 family co-repressor, Clr6 and Rpd3L histone deacetylase complex subunit Pst3)
- sfh1 (RSC complex subunit Sfh1)
- alp5 (chromatin-remodeling complex subunit Arp4)
- gcn5 (SAGA complex histone acetyltransferase catalytic subunit Gcn5)
- tor1 (TORC2 serine/threonine protein kinase Tor1)
- ssr1 (SWI/SNF and RSC complex subunit Ssr1)
- ino80 (chromatin-remodeling ATPase Ino80)
- ppr10 (protein Ppr10)
- nht1 (Ino80 complex HMG box subunit Nht1)
- dep1 (Rpd3L histone deacetylase complex subunit, Sds3-like family protein Dep1)
- gad8 (serine/threonine protein kinase (AGC family) Gad8)
- nts1 (protein Nts1)
- arp5 (Ino80 complex actin-like protein Arp5)
- pst2 (Clr6 histone deacetylase complex subunit Pst2)
- sgf73 (SAGA complex deubiquitinating submodule subunit Sgf73)
- arp9 (SWI/SNF and RSC complex subunit Arp9)
- iec1 (Ino80 complex subunit Iec1)
- cti6 (Rpd3L histone deacetylase complex PHD finger subunit Cti6)
- prw1 (histone chaperone, Clr6 and Rpd3L complex subunit Prw1)
- prp4 (serine/threonine protein kinase Prp4)
- snf21 (RSC-type complex ATPase Snf21)
- rsc58 (RSC complex subunit Rsc58)
- cid1 (terminal uridylyltransferase Cid1)
- hfi1 (SAGA complex subunit Hfi1/Ada1)
- ssr2 (SWI/SNF and RSC complex subunit Ssr2)
- tif51 (translation elongation factor eIF5A)
- snf5 (SWI/SNF complex subunit Snf5)
- jmj1 (histone demethylase Jmj1)
- sls1 (translation factor Sls1)
- ies4 (Ino80 complex subunit Ies4)
- swd2 (Set1C complex subunit Swd2.1)
- rxt3 (Clr6 and Rpd3L histone deacetylase complex LCCL domain subunit Rxt3)
- laf1 (clr6 L-associated factor 1 Laf1)
- snf30 (SWI/SNF complex subunit Snf30)
- swc5 (Swr1 complex subunit Swc5)
- rxt2 (Clr6 and Rpd3L histone deacetylase complex subunit Rxt2)
- tra1 (SAGA complex, phosphatidylinositol pseudokinase subunit Tra1)
- ies2 (Ino80 complex subunit Ies2)
- hbs1 (translation release factor complex GTPase subunit)
- dsk1 (SR protein-specific kinase Dsk1)
- bdf1 (Swr1 complex bromodomain subunit Bdf1)
- snf22 (SWI/SNF ATP-dependent chromatin remodeler Snf22)
- swc4 (Swr1 complex/NuA4 histone acetyltransferase complex subunit Swc4)
- swd1 (Set1C complex subunit Swd1)
- swc3 (Swr1 complex histone chaperone module subunit Swc3)
- ksg1 (serine/threonine protein kinase Ksg1)
- rsc1 (RSC complex bromodomain subunit Rsc1)
- rsc4 (RSC complex bromodomain subunit Rsc4)
- ngg1 (SAGA complex subunit Ngg1/Ada3)
- sdc1 (Set1C complex and Lid2 complex subunit, Dpy-30 domain Sdc1)
- ada2 (SAGA complex subunit Ada2)
- alp13 (Clr6 histone deacetylase complex, chromodomain subunit Alp13/Eaf3)
- rsc9 (RSC complex subunit Rsc9)
- hrp1 (CENP-A chaperone, CHD family Hrp1)
- arp6 (Swr1 actin-like protein Arp6)
- guf1 (GTPase GUF1)
- arp42 (SWI/SNF and RSC complex subunit Arp42)
- rpl502 (60S ribosomal protein L5)
- clr6 (class 1 histone deacetylase Clr6)
- rpl501 (60S ribosomal protein uL18)

Identifier: GO:0010628
Parent terms: is a regulation of gene expression; is a positive regulation of macromolecule biosynthetic process
Regulates: positively regulates gene expression
Child terms with annotated genes: negative regulation of heterochromatin formation (6); positive regulation of RNA splicing (4); positive regulation of translation (23); negative regulation of gene silencing by regulatory ncRNA (1); positive regulation of gene expression, epigenetic (93); negative regulation of mRNA catabolic process (9)
